# ethanol metabolic process

Organism: Mus musculus
Source: Gene Ontology annotations
Aspect: biological process
Evidence codes: IDA direct assay; IEA electronic annotation; ISO sequence orthology

The chemical reactions and pathways involving ethanol, CH3-CH2-OH, a colorless, water-miscible, flammable liquid produced by alcoholic fermentation.

Genes annotated directly (2):
- Adh4 (alcohol dehydrogenase 4 (class II), pi polypeptide): acts upstream of or within, IDA (occurs in stomach) PMID:518534; IDA (occurs in ovary) PMID:518534; IDA (occurs in epididymis) PMID:518534
- Adh7 (alcohol dehydrogenase 7 (class IV), mu or sigma polypeptide): involved in, ISO; IEA

Further genes annotated to more specific terms (19):
- Aldh1a7 (aldehyde dehydrogenase family 1, subfamily A7)
- Sult1b1 (sulfotransferase family 1B, member 1)
- Adh5 (alcohol dehydrogenase 5 (class III), chi polypeptide)
- Aldh1b1 (aldehyde dehydrogenase 1 family, member B1)
- Sult2a2 (sulfotransferase family 2A, dehydroepiandrosterone (DHEA)-preferring, member 2)
- Acss1 (acyl-CoA synthetase short-chain family member 1)
- Sult2a7 (sulfotransferase family 2A, dehydroepiandrosterone (DHEA)-preferring, member 7)
- Sult2a6 (sulfotransferase family 2A, dehydroepiandrosterone (DHEA)-preferring, member 6)
- Aldh3b2 (aldehyde dehydrogenase 3 family, member B2)
- Sult1e1 (sulfotransferase family 1E, member 1)
- Acss2 (acyl-CoA synthetase short-chain family member 2)
- Sult2a4 (sulfotransferase family 2A, dehydroepiandrosterone (DHEA)-preferring, member 4)
- Sult2a8 (sulfotransferase family 2A, dehydroepiandrosterone (DHEA)-preferring, member 8)
- Aldh2 (aldehyde dehydrogenase 2, mitochondrial)
- Sult2a5 (sulfotransferase family 2A, dehydroepiandrosterone (DHEA)-preferring, member 5)
- Adh1 (alcohol dehydrogenase 1 (class I))
- Aldh3b1 (aldehyde dehydrogenase 3 family, member B1)
- Sult2a1 (sulfotransferase family 2A, dehydroepiandrosterone (DHEA)-preferring, member 1)
- Sult2a3 (sulfotransferase family 2A, dehydroepiandrosterone (DHEA)-preferring, member 3)

Identifier: GO:0006067
Synonyms: ethanol metabolism
Parent terms: is a primary alcohol metabolic process
Child terms with annotated genes: ethanol catabolic process (20)
